ETV6 (ETS variant transcription factor 6) (part 2 of 2)
Homo sapiens, UniBind robust binding sites

Method: ChIP-seq peaks with a well-placed motif match, within 1000 bases of a transcription start site; from most of the collection's experiments

Genes with a site, most supported first, continued:
RPL7AP60, OAS1, OAS3, SDSL, ENSG00000257359, MIR620, TAOK3, SUDS3, LOC124903031, RNU4-1, CABP1, DIABLO, ENSG00000280138, ABCB9, ARL6IP4, SBNO1, SBNO1-AS1, MIR8072, SNRNP35, TMED2, ENSG00000247373, DDX55, ENSG00000286092, AC122688.2, ENSG00000256128,
SFSWAP, PUS1, ENSG00000255992, ANKLE2, GOLGA3, CHFR, ENSG00000236617, ZNF140, CRYL1, RNU4-9P, RPLP1P13, LINC00327, CPAP, LINC00463, LINC01053, MTMR6, GTF3A, PAN3, ENSG00000122043, HMGB1, USPL1, N4BP2L1, ENSG00000288767, SPART-AS1, SPART,
ELF1, VWA8, VWA8-AS1, DGKH, ENSG00000233259, TNFSF11, EPSTI1, ENSG00000251015, RB1, RB1-DT, MIR3613, TRIM13, RNASEH2B, ENSG00000233672, ENSG00000279677, VPS36, SUGT1, SUGT1-DT, ENSG00000237092, KLF12, CLN5, ENSG00000283208, SLAIN1, ENSG00000289878, UGGT2,
ENSG00000234267, AL353581.1, RN7SKP9, GPR18, ENSG00000285448, TPP2, ERCC5, AL138689.2, ABHD13, LIG4, AL157762.1, MIR8073, ING1, ARHGEF7, AL353704.1, PCID2, CUL4A, CHAMP1, OR4T1P, ENSG00000259162, ENSG00000291038, OSGEP, APEX1, PIP4P1, RPS26P9,
RNASE6, ENSG00000259130, TOX4, RAB2B, METTL3, TRD-AS1, TRAJ43, TRAJ42, TRAJ41, TRAJ32, TRAJ31, TRAJ28, TRAJ13, TRAJ12, TRAJ11, HAUS4, MIR4707, PCK2, IPO4, AL136295.17, RABGGTA, AL096870.6, AL096870.8, LTB4R, AP4S1,
STRN3, HECTD1, PPP2R3C, PRORP, ENSG00000258790, PSMA6, TRAPPC6B, LOC105370460, MIS18BP1, RPL36AL, MGAT2, KLHDC2, RN7SL2, AL627171.1, ENSG00000282885, ENSG00000214900, ENSG00000289531, SOS2, GNG2, PSMC6, AL163953.1, GMFB, ENSG00000285774, MAPK1IP1L, AP5M1,
EXOC5, PPM1A, MNAT1, AL390816.1, MIR4706, ENSG00000214759, RPL21P7, AL355076.2, ATP6V1D, EIF2S1, TMEM229B, ZFYVE26, AL133313.1, ZFP36L1, ENSG00000289626, AL133445.2, SRSF5, ADAM21, SYNJ2BP, SYNJ2BP-COX16, AC004817.3, SIPA1L1, RBM25, PSEN1, ENSG00000252839,
ENSG00000258376, COQ6, FAM161B, EIF2B2, ANGEL1, IRF2BPL, AC007686.3, LINC02288, AHSA1, VIPAS39, SPTLC2, NRXN3, STON2, GALC, RNU6-835P, KCNK10, FOXN3, AL137230.1, EFCAB11, ENSG00000259053, TDP1, ENSG00000275198, LINC02321, DGLUCY, AL135818.1,
GPR68, CCDC88C, ASB2, DICER1-AS1, SYNE3, SYNE3-AS1, PAPOLA, ENSG00000260806, SETD3, EVL, ENSG00000258982, WARS1, WDR25, BEGAIN, ENSG00000258404, LINC00239, PPP2R5C, ENSG00000289049, AL137779.1, RCOR1, ENSG00000288610, TNFAIP2, ENSG00000259717, ENSG00000289917, ENSG00000259374,
PLD4, GPR132, ENSG00000253364, MKRN3, FAN1, AQR, AC078909.1, LINC01852, SPRED1, ENSG00000175779, BMF, C15orf62, RPAP1, MGA, EHD4, TMEM87A, GANC, ZNF106, SNAP23, GOLM2, ENSG00000289277, CTDSPL2, ENSG00000259595, SPG11, PATL2,
LOC124900354, USP8, ENSG00000273674, AP4E1, SCG3, LYSMD2, RAB27A, AC018926.2, CCPG1, PIERCE2, NEDD4, LINC00926, ENSG00000199730, MINDY2, MINDY2-DT, ANXA2, ENSG00000273721, ICE2, RORA-AS1, VPS13C, ENSG00000259251, PPIB, CSNK1G1, TRIP4, PLEKHO2,
ENSG00000249240, AC069368.2, SPG21, AC013553.3, ENSG00000259258, DENND4A, ZWILCH, RPL4, SMAD3, ENSG00000259347, ENSG00000245750, AC048383.1, PKM, PARP6, HEXA, HEXA-AS1, ENSG00000260729, ADPGK, ADPGK-AS1, SEMA7A, UBL7, UBL7-DT, LOC124900366, ENSG00000260103, AC012435.3,
CLK3, AC100835.1, ULK3, SCAMP2, COX5A, PPCDC, RPL36AP45, MAN2C1, ENSG00000260274, PTPN9, SNX33, IMP3, FBXO22, RN7SL278P, ENSG00000278991, PEAK1, ENSG00000259474, BCL2A1, ENSG00000279719, IL16, FSD2, C15orf40, ENSG00000260608, ENSG00000288850, ENSG00000176700,
ENSG00000291159, SEC11A, PDE8A, ENSG00000291212, POLG, POLG-DT, LOC105371031, ANPEP, IDH2, ENSG00000259685, RN7SL346P, SEMA4B, AC021422.1, LINC01585, MAN2A2, HDDC3, RPL26P5, ENSG00000289464, AC012409.1, NR2F2, MIR1469, AC015660.5, MEF2A, SNRPA1, SNRPA1-DT,
ENSG00000226942, FAM234A, ENSG00000230428, WDR24, Z92544.2, ANTKMT, MRPS34, EME2, GFER, SYNGR3, AC005606.2, RNPS1, ENSG00000260778, AMDHD2, ZG16B, ZNF200, ZNF597, LOC105371062, CDIP1, ENSG00000260338, ENSG00000140650, TMEM186, AC087190.2, CIITA, AC007220.1,
MIR548H2, ZC3H7A, AC007216.2, GSPT1, CPPED1, ENSG00000262235, MIR365A, BFAR, SYT17, LOC107984888, EEF2K, UBFD1, EARS2, PALB2, DCTN5, AC008870.1, MIR1273H, IL21R, CLN3, IL27, ATXN2L, AC145285.6, TUFM, C16orf54, AC009133.3,
KIF22, LOC112694756, GDPD3, CORO1A, ENSG00000261416, SEPTIN1, ITGAL, ZNF768, ENSG00000278922, FBRS, ZNF629, MIR4519, PYCARD, PYCARD-AS1, ITGAM, ENSG00000289930, ITGAX, ARMC5, AC026471.1, RUSF1, RUSF1-DT, ENSG00000289889, KRABD5, ZNF267, DNAJA2,
DNAJA2-DT, SNX20, NOD2, CHD9, HERPUD1, CFAP69P1, ARL2BP, CCL22, CX3CL1, CCL17, ADGRG3, KIFC3, CFAP20, ENSG00000260927, AC010542.2, CMTM3, CBFB, FBXL9P, TMEM208, NUTF2, PSMB10, RNU6-1262P, NIP7, COG8, TERF2,
CYB5B, NFAT5, MIR1538, NQO1, NQO1-DT, EXOSC6, DDX19A, DDX19A-DT, CMTR2, LOC102723786, AP1G1, ATXN1L, AC009127.1, ENSG00000279591, PSMD7, PSMD7-DT, MLKL, AC009054.2, ADAT1, ENSG00000260479, DYNLRB2, ENSG00000259867, ENSG00000197943, ENSG00000261471, COTL1,
LINC02139, AC092275.1, IRF8, ENSG00000268804, AC092723.5, AC092723.4, AC092723.3, AC135012.2, AC126696.1, CYBA, AC135782.2, AC092120.1, ANKRD11, TCF25, MC1R, ENSG00000235361, ENSG00000262810, ENSG00000279040, ENSG00000279340, RN7SL33P, TRPV3, P2RX1, ANKFY1, MYBBP1A, GP1BA,
SPAG7, AC004771.4, CAMTA2, AC004771.3, ENSG00000262678, KIF1C, INCA1, ZNF594, ZNF594-DT, SCIMP, NUP88, RPAIN, C1QBP, DHX33, ENSG00000262099, DERL2, MIS12, ENSG00000274114, ENSG00000290366, XAF1, RNASEK-C17orf49, BACC1, BCL6B, SLC16A13, ELP5,
CTDNEP1, CLDN7, EIF5A, CD68, MPDU1, MPDU1-AS1, TP53, KDM6B, CHD3, LINC00324, CTC1, RNF222, PIK3R5, PIK3R5-DT, AC002091.1, GAS7, AC005277.2, ELAC2, COX10, COX10-DT, LINC02090, ENSG00000274836, DRG2, AC107982.2, AKAP10,
SPECC1, DHRS7B, MAP2K3, UNC119, AC010761.5, AC024267.3, NUFIP2, AC011840.3, ENSG00000279431, RNF135, AC138207.4, EVI2B, EVI2A, RHBDL3, LOC105371734, SPACA3, RFFL, RAD51D, SLFN5, AC022916.1, ENSG00000289211, SLFN12L, AP2B1, TAF15, AC015849.2,
CCL5, CCL4, HNF1B, ARHGAP23, MIR4734, AC006449.6, PSMB3, RPL23, SNORA21, ERBB2, PGAP3, IKZF3, ZPBP2, PSMD3, ENSG00000279775, SMARCE1, AC073508.3, ENSG00000278954, EIF1, ODAD4, NKIRAS2, DNAJC7, COASY, PSMC3IP, AC067852.5,
AC100793.4, RPL27, DHX8, TMEM101, HROB, EFTUD2, DNAAF19, ENSG00000267121, ARHGAP27, AC068234.3, LRRC46, MRPL10, CDK5RAP3, HOXB3, MIR10A, HOXB7, HOXB9, UBE2Z, ENSG00000248278, ABI3, GNGT2, PPP1R9B, AC005920.1, AC005920.3, MBTD1,
UTP18, DGKE, C17orf67, MRPS23, CUEDC1, AC015813.1, MIR142HG, MTMR4, ENSG00000289147, RNVU1-34, SMG8, CLTC, AC091271.1, HEATR6, ENSG00000267416, AC005972.3, TACO1, CCDC47, DDX42, ICAM2, ERN1, ENSG00000289957, AMZ2P1, RGS9, KCNJ2,
KCNJ2-AS1, ENSG00000228639, LINC01152, ENSG00000227036, SLC39A11, CD300A, CASKIN2, TSEN54, LLGL2, SMIM5, GALK1, MRPL38, UBALD2, SPHK1, SNORD1B, SNORD1A, SEPTIN9-DT, AC111170.1, TMC8, ENSG00000279886, ENSG00000267737, ENSG00000289922, USP36, ENGASE, CBX2,
CBX4, TBC1D16, ACTG1, ARHGDIA, ANAPC11, ALYREF, PCYT2, MAFG, CCDC57, CSNK1D, ENSG00000287737, AC132938.2, AC130371.1, AP001178.3, ENSG00000262001, NAPG, ENSG00000267292, SEH1L, LDLRAD4, RNU6-316P, ESCO1, SNRPD1, ABHD3, AC011731.1, TTC39C,
TTC39C-AS1, SS18, B4GALT6, AC017100.1, RNF125, ENSG00000263917, MAPRE2, ENSG00000267583, MIR3975, ENSG00000267797, SIGLEC15, HDHD2, ENSG00000267764, SMAD7, ENSG00000267591, CFAP53, CXXC1, MRO, ME2, ELAC1, ENSG00000267699, MEX3C, ENSG00000231544, AC105105.1, ALPK2-AS1,
MALT1, MALT1-AS1, PMAIP1, BCL2, KDSR, KDSR-DT, VPS4B, HMSD, SERPINB8, LOC105372165, TMX3, CNDP2, ZNF407, ZNF407-AS1, AC015819.2, TSHZ1, PTGR3, ATP9B, CTDP1, CTDP1-DT, AC068473.5, CDC34, RNF126, TMEM259, ENSG00000279753,
ARHGAP45, ENSG00000288704, CIRBP-AS1, FAM174C, C19orf25, CSNK1G2, GADD45B, AC092068.2, AC092068.1, MIR7850, TLE6, TLE5, S1PR4, ENSG00000289471, ENSG00000279599, TJP3, EBI3, SEMA6B, DPP9, ENSG00000267484, CLPP, AC011491.3, GTF2F1, ENSG00000214347, MIR6790,
SLC25A23, TNFSF9, RPL7P50, GPR108, MIR6791, INSR, ARHGEF18, MCEMP1, FCER2, AC010336.3, CCL25, RAB11B, MIR4999, RAB11B-AS1, MARCHF2, ZNF558, MBD3L1, AC008734.2, ZNF121, ZNF561, ZNF561-AS1, P2RY11, EIF3G, TYK2, CDC37,
MIR1181, PDE4A, KEAP1, KRI1, LDLR, ENSG00000267174, EPOR, PRKCSH, ODAD3, ELOF1, ACP5, ZNF627, ENSG00000196826, ZNF564, ZNF791, ZNF490, AC092069.1, TRMT1, STX10, IER2, ENSG00000267598, YJU2B, ENSG00000267582, CLEC17A, RASAL3,
HSH2D, ENSG00000269243, ENSG00000290070, AC008764.7, ENSG00000279748, OCEL1, JAK3, IL12RB1, IQCN, MIR3188, PGPEP1, MIR3189, REX1BD, ENSG00000064489, RFXANK, ENSG00000213999, BORCS8, ENSG00000259242, URI1, ZNF181, AC020910.5, ZNF792, FXYD5, ENSG00000289845, CD22,
FFAR1, ZBTB32, IGFLR1, NFKBID, ZNF529, ZNF529-AS1, ZNF383, ZNF570, ZNF569, SPINT2, CATSPERG, TSLIG3C, RYR1, HNRNPL, FBXO17, AC011455.6, GMFG, ENSG00000290031, ZFP36, PLEKHG2, TIMM50, ENSG00000269188, FBL, PLD3, EGLN2,
HNRNPUL1, LINC01480, CEACAM21, AC243960.1, ENSG00000280014, CD79A, PAFAH1B3, PRR19, SMG9, ZNF284, ZNF235, LOC124900431, RNU6-611P, GEMIN7, VASP, EML2-AS1, EML2, SYMPK, CALM3, PPP5D1P, PRKD2, MIR3190, MIR3191, BBC3, KPTN,
ENSG00000268061, BICRA, AC010519.1, BICRA-AS2, ZNF114, ENSG00000268186, GRWD1, AC008403.3, SPHK2, RPL18, DBP, SEC1P, PLEKHA4, PPP1R15A, SNRNP70, PPFIA3, C19orf73, HRC, CD37, PNKP, IL4I1, SPIB, KLKP1, CD33, NKG7,
SIGLEC10, SIGLEC12, ENSG00000269580, SIGLEC6, ENSG00000268267, ZNF175, RPL9P33, PPP2R1A, ZNF836, ENSG00000267827, AC010320.1, ZNF578, AC010332.3, ZNF83, ZNF321P, NLRP12, ENSG00000249189, LENG8, LENG8-AS1, ENSG00000213016, KIR3DX1, LILRB1, LILRB4, PPP1R12C, AC010327.8,
TNNT1, TNNI3, HSPBP1, RPL28, UBE2S, ISOC2, ZNF628, ENSG00000269859, ZNF580, ZNF582, ZNF582-DT, ZNF549, ZNF211, ZNF551, ENSG00000269026, ZNF274, ZNF544, ENSG00000283515, ZNF497, ENSG00000252211, ENSG00000268230, ENSG00000269054, ZNF584, ENSG00000232098, ZNF446,
AC012313.7, TRIM28, TRAPPC12, ENSG00000236790, ITGB1BP1, CPSF3, ADAM17, ENSG00000271855, CYS1, ODC1, ENSG00000257135, NBAS, DDX1, RN7SKP168, MSGN1, ENSG00000235497, ATAD2B, UBXN2A, SF3B6, FAM228B, ENSG00000289567, ENSG00000224220, ASXL2, ZNF513, CCDC121,
GPN1, RNA5SP89, CAPN14, MEMO1, YIPF4, BIRC6, MYADML, NDUFAF7, CEBPZ, LINC03063, RNU6-951P, HNRNPLL, SRSF7, GEMIN6, LINC02898, AC010883.3, PPM1B, ENSG00000273106, ENSG00000285542, RHOQ, ATP6V1E2, FOXN2, LOC105374593, ENSG00000224344, ENSG00000289627,
RPS27A, CLHC1, PNPT1, ENSG00000270569, VRK2, AC068193.1, ENSG00000228590, REL, REL-DT, LOC100422418, COMMD1, B3GNT2, LINC00309, LINC02245, ENSG00000214533, MEIS1, PPP3R1-AS1, BMP10, ANXA4, PCBP1-AS1, C2orf42, AC007881.2, PRADC1, DGUOK, ENSG00000257800,
MTHFD2, INO80B, INO80B-WBP1, TTC31, CCDC142, DQX1, MAT2A, PARTICL, USP39, C2orf68, ST3GAL5, ENSG00000232504, KDM3A, KRCC1, LINC03052, ENSG00000291126, DUSP2, AC021188.1, ARID5A, TMEM131, INPP4A, LINC02611, TXNDC9, EIF5B, AFF3,
RPL31, AC016738.1, IL1R1, AC007278.1, AC108868.1, LIMS1, ANAPC1, RN7SL297P, ENSG00000278962, SLC35F5, ACTR3, AC110769.2, CCDC93, ENSG00000279227, IWS1, LIMS2, GPR17, FAM168B, MGAT5, HNMT, SPOPL, ENSG00000228043, ARHGAP15, ZEB2, ACVR2A,
NMI, GPD2, GALNT5, UPP2, ACVR1, RBMS1, MIR4785, TANK, ENSG00000224467, LINC01806, PSMD14, PSMD14-DT, IFIH1, GCA, NOSTRIN, FASTKD1, SSB, ERICH2, ENSG00000234350, TLK1, CYBRD1, PDK1, ENSG00000225205, OLA1, LINC01305,
CIRSR, SCRN3, WIPF1, CHRNA1, MTX2, IFT70B, CHROMR, ENSG00000234663, ITPRID2, AC093639.2, MIR1245A, MIR1245B, ANKAR, OSGEPL1, OSGEPL1-AS1, MFSD6, GLS, AC005540.1, STAT1, STK17B, RN7SL820P, GTF3C3, HSPE1, HSPD1, HSPE1-MOB4,
NIF3L1, PPIL3, CFLAR-AS1, CASP8, SUMO1, CARF, WDR12, ABI2, SNORD51, ENSG00000277502, snoZ196, KLF7, MIR7845, CREB1, ENSG00000223725, METTL21A, AC093865.1, BARD1, SNHG31, ATIC, RPL37A, RPL37A-DT, LINC01280, ENSG00000233143, CATIP-AS1,
ENSG00000288819, USP37, CNOT9, AC009974.2, CNPPD1, ENSG00000290093, DNAJB2, MIR153-1, SGPP2, AP1S3, DOCK10, RHBDD1, ENSG00000290086, MFF, MFF-DT, SCYGR10, SP110, SP140, SP140L, SP100, ENSG00000289157, GPR55, AC012507.3, ARMC9, MIR4777,
AC017104.1, EIF4E2, TIGD1, MIR5001, INPP5D, ACKR3, LRRFIP1, NRSN2, NRSN2-AS1, RBCK1, SDCBP2-AS1, SIRPB1, ENSG00000260861, ENSG00000234282, ENSG00000226644, ENSG00000286022, AL121899.4, SNRPB, PCED1A, VPS16, CDC25B, PANK2, ENSG00000229539, RASSF2, TMEM230,
PCNA, ENSG00000224961, SNRPB2, AL034428.1, ENSG00000212555, SNX5, MGME1, RPL12P12, NAA20, CFAP61, CRNKL1, XRN2, AL117332.1, CD93, LINC00656, GZF1, HCK, RNA5SP482, AL133343.1, NOL4L, RALY, RALY-AS1, EIF2S2, TRPC4AP, ENSG00000230155,
DLGAP4, RBL1, AL136172.1, ENSG00000228234, ENSG00000235088, KCNK15, LINC01260, AL118522.1, DBNDD2, DNTTIP1, WFDC3, ZNF335, MMP9, CD40, SLC35H1, LOC124904917, AL133520.1, ZMYND8, ENSG00000289848, ENSG00000224565, ZNFX1, ZFAS1, SNORD12C, ENSG00000277830, SLC9A8,
ADNP-AS1, ENSG00000231703, AC006076.1, RAE1, ZBP1, GNAS, CTSZ, MTG2, ENSG00000289537, ADRM1, AL357033.3, ENSG00000277496, OGFR, ENSG00000225978, HAR1B, ENSG00000274915, YTHDF1, BIRC7, HELZ2, STMN3, RTEL1-TNFRSF6B, RTEL1, AL121845.4, LIME1, ENSG00000273047,
ENSG00000290226, PRPF6, MIR6813, ENSG00000275945, SAMSN1-AS1, AJ009632.2, ENSG00000244676, LINC00158, MIR155HG, MIR155, AP001442.1, AP000254.2, SYNJ1, PAXBP1-AS1, EPCIP, ENSG00000237945, LINC01426, ENSG00000159216, MORC3, AP000692.2, DSCR9, VPS26C, AP001412.1, HMGN1, MX1,
UMODL1, TRAPPC10, ITGB2-AS1, ADARB1, ADA2, BCL2L13, ATP6V1E1, AC016026.2, MIR648, USP18, SLC25A1, SEPTIN5, SEPT5-GP1BB, GP1BB, TBX1, ARVCF, TANGO2, DGCR8, LINC00896, KLHL22, AC007731.3, SNAP29, PI4KA, CRKL, P2RX6,
ENSG00000284130, AP000553.9, ENSG00000253631, LOC124905170, FBXW4P1, RN7SL263P, SEZ6L, ASPHD2, CRYBB1, HSCB, CHEK2, ZNRF3-AS1, AP1B1, ENSG00000290778, NIPSNAP1, SLC35E4, RNF185, MIR3928, RNU6-1128P, PATZ1, ENSG00000213888, EIF4ENIF1, AL096701.4, SFI1, AL049748.1,
APOL4, MYH9, AL022313.2, PLA2G6, MAFF, SUN2, APOBEC3H, RPL3, SNORD43, ATF4, ADSL, ENSG00000284431, MRTFA, RANGAP1, PMM1, CENPM, NAGA, Z99716.2, TTLL1, MCAT, SCUBE1-AS1, PARVG, PRR5, GTSE1, GTSE1-DT,
TRMU, CERK, TBC1D22A, AL022328.3, CR559946.1, ENSG00000273272, ENSG00000289947, AC026202.2, AC026202.3, EMC3, ENSG00000291224, FANCD2, ENSG00000291078, SEC13, RPL13AP27, VGLL4, LINC00620, SLC6A6, SH3BP5, RFTN1, LINC00690, TBC1D5, LOC105376975, SATB1, SGO1,
ENSG00000231304, TOP2B, MIR4442, RBMS3, RBMS3-AS3, CMTM7, CCR4, PDCD6IP, PDCD6IP-DT, LRRFIP2, ACAA1, MYD88, SLC22A14, GORASP1, TTC21A, ENSG00000284669, AC092053.6, CX3CR1, AC099541.1, MRPS31P1, ULK4, TRAK1, ZBTB47, LINC01988, ZKSCAN7,
ZDHHC3, LIMD1, RN7SL145P, CCR1, CCR5, CCDC12, SETD2, ENSG00000227398, SMARCC1, TREX1, SHISA5, ARIH2, ARIH2OS, DALRD3, MIR5193, RAD54L2, PPM1M, GNL3, PBRM1, NEK4, PRKCD, CACNA1D, ACTR8, TASOR, ARHGEF3,
DNASE1L3, AC138057.1, THOC7, ATXN7, SCAANT1, SUCLG2, SUCLG2-DT, ARL6IP5, SAMMSON, LINC00877, TFG, SENP7, TRMT10C, RDUR, LINC01215, CD96, PHLDB2, AC117509.1, GCSAM, TBILA, BTLA, ENSG00000242770, SIDT1, AC093010.2, ZBTB20,
AC026341.1, ENSG00000288896, AC092468.1, ENSG00000243276, ARHGAP31, ARHGAP31-AS1, TMEM39A, TIMMDC1, ENSG00000272662, ADPRH, ENSG00000272967, COX17, GSK3B, GSK3B-DT, RNU4-62P, RN7SL172P, HCLS1, WDR5B, ENSG00000242531, WDR5B-DT, PARP9, DTX3L, PARP15, PARP14, CCDC14,
OSBPL11, EEFSEC, RPN1, LOC124900558, RPS15AP16, MRPL3, LOC105374114, ENSG00000214301, ANAPC13, CEP63, ENSG00000288700, RASA2, DIPK2A, PLSCR2, ENSG00000279320, PLSCR1, COMMD2, SERP1, EIF2A, ERICH6, ERICH6-AS1, GPR171, SETP11, P2RY12, MBNL1,
MBNL1-AS1, ENSG00000240666, GMPS, TIPARP, LINC00886, ENSG00000240875, LEKR1, GFM1, ZBBX, ENSG00000244039, SEC62, FHL1P1, GPR160, LOC102724479, TNFSF10, NCEH1, AC108667.2, ECT2, AC008180.2, PIK3CA, PIK3CA-DT, GNB4, RPL29P34, CCDC39-AS1, CCDC39,
AC084211.1, LAMP3, KLHL6, PARL, RPSAP31, ENSG00000283765, CLCN2, EIF4A2, AC112907.3, ST6GAL1, TP63, CLDN1, CCDC50, OPA1, EEF1A1P23, LINC02026, TMEM44, ENSG00000229334, XXYLT1-AS2, RN7SL36P, SDHAP2, LOC107984010, NRROS, ENSG00000288990, SENP5,
ENSG00000289446, RUBCN, ENSG00000290180, SLC75A1, ENSG00000249673, RGS12, TMEM128, ENSG00000289032, OR7E85P, SLC2A9-AS1, WDR1, RNA5SP155, ENSG00000289865, CLNK, ENSG00000249334, KLF17P2, CPEB2, CPEB2-DT, LAP3, DHX15, SMIM20, RBPJ, ARAP2, ARAP2-AS1, TBC1D1,
LINC01258, TLR1, TLR6, RFC1, UGDH, UGDH-AS1, AC108471.3, RHOH, RBM47, RNA5SP160, TEC, OCIAD2, CHIC2, CLOCK, CEP135, EXOC1-AS1, RUFY3, RNU6-784P, AC009570.1, SLC4A4, ADAMTS3, CCNG2, LOC101928893, HNRNPDL, PLAC8,
ARHGAP24, MAPK10, AFF1, HERC6, MMRN1, METAP1, MTTP, TRMT10A, DAPP1, LAMTOR3, BANK1, SLC39A8, NFKB1, AF213884.3, AC004053.1, TET2, ENSG00000288913, AP1AR, ENSG00000260526, TIFA, NEUROG2, ZGRF1, LARP7, ARLN, AC053545.1,
SPRY1, PLK4, MFSD8, ABHD18, JADE1, SLC7A11, MGST2, ENSG00000248924, ENSG00000151611, RPS3A, FHIP1A-DT, GATB, AC107074.1, LINC02273, TMEM131L, CTSO, TMEM144, RAPGEF2, TMA16, DDX60L, LINC02174, GALNT7, GALNT7-DT, MARK2P4, SPATA4,
SPCS3, SPCS3-AS1, ENSG00000289149, AGA, LOC112268472, CDKN2AIP, LINC02363, ENSG00000249096, ENSG00000271538, CENPU, MIR3945, ENSG00000289139, LRP2BP, ANKRD37, AC021087.4, LOC124900931, ENSG00000286388, NSUN2, SRD5A1, AC091965.4, ENSG00000248537, CCT5, ATPSCKMT, CMBL, AC092336.1,
ENSG00000251196, ANKH, ENSG00000272057, LINC02217, SUB1, C1QTNF3, RAD1, BRIX1, PRLR, RICTOR, ENSG00000289196, PTGER4, ENSG00000289540, RIMOC1, CCDC152, AC008875.1, ENSG00000251131, ENSG00000177738, TMEM267, AC114956.3, C5orf34, AC114956.1, EMB, PARP8, ENSG00000289056,
PELO-AS1, GZMOP, IL6ST, IL6ST-DT, ANKRD55, IPO11, LRRC70, TRIM23, TRAPPC13, SHLD3, ENSG00000251648, ENSG00000269961, ERBIN, SREK1, AC025442.1, PIK3R1, CDK7, MAP1B, ENSG00000285804, TNPO1, ENSG00000249743, ENSG00000288883, NSA2, GFM2, HMGCR,
AC008897.2, IQGAP2, ZBED3, ZBED3-AS1, PDE8B, WDR41, ENSG00000249372, LHFPL2, ENSG00000250330, MTX3, TMEM161B, TMEM161B-DT, LUCAT1, MCTP1, GPR150, GLRX, FABP5P5, AC104123.1, CAST, LNPEP, CHD1, LOC100289230, ST8SIA4, ENSG00000289912, FBXL17,
ENSG00000286503, ENSG00000272523, MAN2A1, SRP19, PGGT1B, AC008494.3, TNFAIP8, SRFBP1, LINC02201, CEP120, CSNK1G3, ENSG00000288766, PHAX, SLC12A2, SLC12A2-DT, ENSG00000290020, ENSG00000197536, ENSG00000283782, RAD50, TH2LCRR, HSPA4, AC113410.4, SEC24A, DDX46, ENSG00000289267,
CTNNA1, CTNNA1-AS1, UBE2D2, SRA1, APBB3, SLC35A4, TMCO6, VTRNA1-2, TAF7, ENSG00000288095, AC005618.1, ARAP3, SPRY4, LINC01844, NR3C1, ENSG00000249881, ENSG00000213488, CSNK1A1, RNU6-588P, HMGXB3, TIGD6, CD74, TNIP1, ENSG00000289970, MFAP3,
FAM114A2, SAP30L, SAP30L-AS1, LARP1, ENSG00000253261, HAVCR2, SLU7, MIR3142HG, MAT2B, DOCK2, ENSG00000253269, STK10, LOC105377730, CREBRF, STC2, CPLX2, BRCC3P1, CLTB, LMAN2, ENSG00000248996, RMND5B, RNF130, CNOT6, MGAT1, ENSG00000280161,
ENSG00000233937, TRIM52, ENSG00000248275, DUSP22, ENSG00000287265, AL357054.4, MIR4645, ENSG00000271361, ENSG00000288612, FAM50B, PRP4K, AL138831.1, CDYL, AL031123.2, SSR1, BLOC1S5, BLOC1S5-TXNDC5, ENSG00000238076, GCNT2P1, THAP12P5, AL022724.3, EDN1, PHACTR1, LOC100130357, NOL7,
ENSG00000261071, CD83, DTNBP1, RNU6-1114P, ATXN1, ENSG00000229931, ENSG00000289863, KDM1B, RNF144B, MBOAT1, ENSG00000227803, E2F3, AL031767.1, ALDH5A1, RIPOR2, LOC105374981, AL133268.3, AL133268.2, CMAHP, SLC17A1, TRIM38, H4C2, H1-4, H2BC5, ENSG00000289117,
H4C5, H4C6, H4C8, ENSG00000289447, HMGN4, LINC00240, ENSG00000287966, ENSG00000290009, AL009179.3, LINC01012, H3C12, H2BC17, H2AC17, NKAPL, ZSCAN31, ENSG00000289467, ENSG00000290051, TRIM27, TMEM183AP1, TRIM40, ABCF1, ENSG00000290047, HCG27, AL662844.4, TNF,
NCR3, DDAH2, ZBTB12, PRRT1, PPT2, PPT2-EGFL8, LOC100507547, ENSG00000285085, TAP2, ENSG00000250264, PSMB8-AS1, PSMB8, PSMB9, TAP1, LINC03219, ENSG00000289559, HLA-DMB, BRD2, AL645941.1, HLA-DPA1, MIR219A1, RING1, ENSG00000288751, TAPBP, DAXX,
KIFC1, PHF1, CUTA, SYNGAP1, LINC00336, ENSG00000288879, NUDT3, ILRUN, TAF11, TCP11, RPL10A, ETV7, ENSG00000224666, STK38, SRSF3, PPIL1, PI16, RNF8, DNAH8, TAF8, MRPS10, ENSG00000245261, ZNF318, ENSG00000287055, ABCC10,
YIPF3, POLR1C, MRPS18A, SLC35B2, NFKBIE, CLIC5, PAQR8, TRAM2, TRAM2-AS1, PRIM2, COL19A1, LMBRD1, KCNQ5, CGAS, MTO1, COX7A2, CDC50A, TMEM30A-DT, ENSG00000217488, PHIP, AL356776.2, LOC100421093, SYNCRIP, AKIRIN2, CNR1,
ENSG00000234426, PM20D2, PM20D2-AS1, COQ3, CCNC, MTRES1, AFG1L, ENSG00000230290, RNY3P11, CD164, AL359711.2, MICAL1, ENSG00000286691, SLC60A2, SLC60A2-DT, FYN, ENSG00000289925, LINC02541, RWDD1, ENSG00000289304, HEY2, NCOA7, TRMT11, CENPW, ENSG00000287731,
LAMA2, AKAP7, MED23, ENPP3, STX7, SLC18B1, ENSG00000290029, PDE7B-AS1, MAP3K5, LINC02539, TNFAIP3, ENSG00000237499, ABRACL, TXLNB, CITED2, HIVEP2, ENSG00000232618, FUCA2, ENSG00000257065, LTV1, STX11, AL024474.2, ENSG00000236591, LOC124901426, AL031056.2,
ZC3H12D, PPIL4, LATS1, LOC645967, RAET1K, PLEKHG1, ESR1, RPL31P29, SCAF8, LOC115308161, SNX9, DYNLT1, SYTL3, EZR, LINC02901, TAGAP, ENSG00000288845, AGPAT4, HNRNPA1P49, SFT2D1, LOC100289495, CEP43, Z94721.1, MIR3939, ENSG00000272980,
Z94721.3, AL603783.1, ENSG00000227508, DNAAF5, PRKAR1B, TMEM184A, PSMG3, PSMG3-AS1, AMZ1, CARD11, AC072054.1, MIR589, ACTB, AC006483.2, RNF216-IT1, RAC1, CCZ1B, AC006042.1, COXFA4, AC007029.1, ENSG00000236318, MACC1, GIRGL, CCDC126, NPY,
SPMIP4, TAX1BP1, TAX1BP1-AS1, CREB5, ENSG00000227014, FKBP14, GARS1, AQP1, HERPUD2, HERPUD2-AS1, AOAH, ENSG00000290087, ELMO1, GPR141, ENSG00000290149, ENSG00000188185, CDK13, ENSG00000259826, MPLKIP, SUGCT, INHBA, ENSG00000290065, COA1, DBNL, ENSG00000288746,
NUDCD3, PPIA, MYO1G, CCM2, HUS1, UPP1, AC020743.2, IKZF1, FIGNL1, VOPP1, LOC100996437, AUTS2, BCL7B, RHBDD2, ABCB4, AC003991.1, ENSG00000105793, ENSG00000280440, ANKIB1, KRIT1, ENSG00000285953, ENSG00000289027, GATAD1, TMBIM7P, CDK6-AS1,
SAMD9, AC003092.1, PON2, SLC25A13, SDHAF3, PDAP1, BUD31, ZBED8L, ZNF655, ENSG00000272647, ZSCAN25, ZKSCAN1, ZSCAN21, ZNF3, MCM7, AP4M1, ENSG00000289690, ENSG00000289691, MEPCE, ENSG00000289760, EPHB4, TRIP6, MIR6875, SERPINE1, FIS1,
PRKRIP1, ALKBH4, LRWD1, MIR5090, ENSG00000242154, SRPK2, RINT1, SYPL1, NAMPT, NAMPT-AS1, AC005050.3, BCAP29, AC004839.2, TFEC, CAPZA2, ENSG00000235945, ENSG00000276100, LSM8, FAM3C, IQUB, WASL, WASL-DT, ZNF800, IRF5, ENSG00000241102,
LINC-PINT, MKLN1, TMEM140, MIR6509, STMP1, ENSG00000289600, RN7SKP223, ZC3HAV1, TBXAS1, PARP12, AGK, AGK-DT, ZNF786, ZNF783, ZNF767P, SSPOP, GIMAP6, GIMAP1, GIMAP1-GIMAP5, PRKAG2, RBM33, LOC124901789, LOC105375610, NCAPG2, MCPH1,
MCPH1-DT, ENSG00000248538, XKR6, NEIL2, ENSG00000255144, MTUS1, PCM1, DOK2, MIR320A, PDLIM2, TNFRSF10C, TNFRSF10D, TNFRSF10A, TNFRSF10A-DT, CHMP7, LOC105379327, ADAM28, DPYSL2, PNOC, AC021678.2, INTS9, HMBOX1, AC108449.2, KIF13B, GTF2E2,
AC067838.1, POFUT3, TTI2, SNORD13, RNF122, BRF2, EIF4EBP1, ASH2L, BAG4, LSM1, NSD3, AC087623.2, TACC1, PLEKHA2, ENSG00000253665, AP3M2, CHRNA6, THAP1, ENSG00000286837, ENSG00000289275, TGS1, TMEM68, LYN, LINC00968, RPL37P6,
SDCBP, RAB2A, ENSG00000251396, AC068389.1, AC022182.1, YTHDF3, ENSG00000270673, LOC105375878, AC084082.1, ENSG00000245910, TRAM1, LACTB2-AS1, MSC, MSC-AS1, LY96, LOC105375903, IL7, ENSG00000285744, HEY1, LINC01607, LOC105375924, LRRCC1, RPSAP74, NBN, DECR1,
PIP4P2, VIRMA, VIRMA-DT, MIR3150BHG, MIR3150A, MIR3150B, LAPTM4B, NIPAL2, VPS13B, VPS13B-DT, SPAG1, RNF19A, LOC124901990, ENSG00000253666, AP000424.2, GAPDHP62, RNU4-83P, ZNF706, RRM2B, ENSG00000246263, ENSG00000271612, ENSG00000253633, OXR1, LOC105375713, EXT1,
ENSG00000225885, MAL2, CYCSP23, DSCC1, ENSG00000253258, ATAD2, LINC00964, LINC02964, PCAT2, MIR1204, MIR1205, ENSG00000253720, MIR5194, LOC124902027, AF230666.1, TRAPPC9, ENSG00000280326, PTK2, JRK, ZNF696, ENSG00000272172, GSDMD, MROH6, ENSG00000255050, PYCR3,
GFUS, PUF60, ENSG00000287222, PLEC, PARP10, SPATC1, SHARPIN, MAF1, FOXH1, PPP1R16A, SLC33A2, ZNF251, ZNF7, ZNF250, ENSG00000255530, C8orf33, SMARCA2, PUM3, ENSG00000289552, RFX3, ENSG00000232104, ENSG00000288963, AL137071.1, PLPP6, AK3,
AL353151.2, JAK2, PLGRKT, PDCD1LG2, UHRF2, KDM4C, PLIN2, DENND4C, RPS6, MTAP, ENSG00000264545, AL451137.2, CAAP1, RIGI, NFX1, UBE2R2, LOC100420114, GBA2, RGP1, AL133410.2, DCAF10, ALDH1B1, FRG1HP, RNA5SP283, LINC01410,
AL512625.3, LINC01506, ENSG00000289159, ENSG00000230003, NMRK1, OSTF1, HNRNPK, RMI1, TUT7, CKS2, SECISBP2, SEMA4D, CENPP, NOL8, FGD3, LOC101927993, MIRLET7A1HG, MIRLET7F1, MIRLET7A1, AL161729.2, PTCH1, ERCC6L2-AS1, ERCC6L2, RNU6-1160P, TSTD2,
NCBP1, ENSG00000277465, AL359710.1, RNF20, PGAP4, FSD1L, TXN, LOC105376219, DNAJC25, DNAJC25-GNG10, LRRC37A5P, ENSG00000225513, AL138895.1, DELEC1, TLR4, ENSG00000285082, TRAF1, C5, CNTRL, GSN, PDCL, ZBTB26, NEK6, ARPC5L, ENSG00000289285,
GOLGA1, RABEPK, MAPKAP1, ZBTB43, ZNF79, BBLN, PTPA, AL161785.2, LINC01503, LOC124900275, NTMT1, ASB6, ENSG00000288956, AL158207.2, GPR107, ENSG00000289226, ENSG00000289933, ABL1, QRFP, SETX, BARHL1, SURF6, REXO4, MRPS2, PIERCE1,
ENSG00000238058, TMEM250, PMPCA, ENTR1, NALT1, MIR4674, EGFL7, FBXW5, C8G, ENSG00000148362, ENSG00000279073, NELFB, MT-ND3, MT-CO3, MT-TG, CRLF2, P2RY8, CD99P1, MIR6089, LINC03112, TBL1X, MSL3, ENSG00000288817, LOC105373133, OFD1,
TRAPPC2, GEMIN8, CDKL5, MIR23C, MBTPS2, SMS, CXorf58, APOO, SNRPEP9, TASL, CYBB, BCOR, LINC03099, USP9X, CHST7, UBA1, USP11, ZNF41, ENSG00000196741, CFP, HDAC6, GRIPAP1, USP27X-DT, USP27X, CCNB3,
MAGED1, TSR2, GNL3L, APEX2, VCF2, RRAGB, SPIN4, ARHGEF9, LAS1L, AL034397.2, IGBP1, LOC107985688, OGT, CXCR3, RPS4X, CHIC1, MAP2K4P1, JPX, ENSG00000274430, ENSG00000276784, UBE2V1P7, P2RY10, GPR174, CSTF2, SLC25A53,
ACSL4, LHFPL1, ENSG00000220541, DOCK11, SLC25A5, SLC25A5-AS1, MIR766, NKAP, ENSG00000282933, ENSG00000101883, NKAPP1, CUL4B, MCTS1, C1GALT1C1, THOC2, ENSG00000237025, XPNPEP2, SASH3, UTP14A, ENSG00000235189, AIFM1, AL139234.1, PABIR3, PABIR2, MOSPD1,
SAGE1, CT45A10, ENSG00000291054, ENSG00000252719, FMR1, FMR1-AS1, ENSG00000274086, IDS, EOLA2, EOLA2-DT, MTM1, MTMR1, VMA21, AF274853.1, RPL10, AC245140.2, DNASE1L1, LAGE3, G6PD, IKBKG
